ACSM6 (Homo sapiens): relations recorded in MSigDB transcription factor motif sets

ACSM6 has its expression controlled by CDC5L; MYOD1.